# ATP-dependent polynucleotide 5'-hydroxyl-kinase activity

Organism: Sus scrofa
Source: Gene Ontology annotations
Aspect: molecular function
Evidence codes: IEA electronic annotation

Catalysis of the reaction: ATP + 5'-dephosphopolynucleotide = ADP + 5'-phosphopolynucleotide. The polynucleotide may be DNA or RNA.

Genes annotated directly (3):
- PNKP (polynucleotide kinase 3'-phosphatase): enables, IEA
- CLP1 (cleavage factor polyribonucleotide kinase subunit 1): enables, IEA
- NOL9 (nucleolar protein 9): enables, IEA

Further genes annotated to more specific terms (1):
- N4BP2 (NEDD4 binding protein 2)

Identifier: GO:0051734
Parent terms: is a polynucleotide 5'-hydroxyl-kinase activity
Child terms with annotated genes: ATP-dependent polydeoxyribonucleotide 5'-hydroxyl-kinase activity (4); ATP-dependent polyribonucleotide 5'-hydroxyl-kinase activity (1)
